Organism: Caenorhabditis elegans
Source: Alliance of Genome Resources curated wild-type expression

Genes expressed here (1):
- pag-3 (Zinc finger protein GFI1 homolog pag-3): (Nematoda Life Stage, immunohistochemistry) PMID:11923211; (Nematoda Life Stage, in situ reporter) PMID:9169852

Structure: P4.aaa
post-embryonic cell of pedigree P4.aaa
Identifier: WBbt:0007247
Parent terms: is a post-embryonic cell
